Organism: Homo sapiens
Source: Enrichr library Rare Diseases AutoRIF ARCHS4 Predictions
Set type: genes associated with a disease
Resource: https://amp.pharm.mssm.edu/geneshot/

Genes (200):
ABCC1, ADAM8, ADAR, ADGRE5, ADORA2A, AMPD3, ANAPC2, ANXA11, AP5B1, APOBR, ARAP1, ARHGAP27, ARHGAP30, ARHGAP4, ARHGAP45, ARHGEF1, ARHGEF2, ARID5A, ARPC1B, ARRB2, BCL3, CAPZB, CCR1, CCR5, CD48,
CD53, CDC42SE1, CH507-9B2.1, CHMP4B, CMTR1, CORO1A, COTL1, CRTC2, CSF2RB, CSK, CTSH, CTSS, CTSZ, CYBA, CYTH1, DCAF15, DHX58, DNM2, DOCK2, EFHD2, EHBP1L1, EHD1, ELF4, ELL, EML3,
FBRS, FERMT3, FGR, FLII, FMNL1, GAK, GBP2, GMIP, GNAI2, GPSM3, GRAMD1A, GRK2, GRK6, GRN, HCK, HCLS1, HELZ2, HLA-A, HLA-B, HLA-E, ICAM1, IL10RA, IL17RA, IL4R, IRF5,
ISY1-RAB43, ITGAX, KDM2A, KHNYN, KLF13, LAPTM5, LCP1, LCP2, LGALS9, LILRB2, LILRB3, LIMK2, LITAF, LRP10, LSP1, LYN, MAN2B1, MAPKAPK2, MGAT1, MOB3A, MOB3C, MOGS, MSN, MYO1G, MYO9B,
N4BP1, NADK, NBEAL2, NCF1, NCF1B, NCF1C, NCF2, NCKAP1L, NFKB1, NFKB2, NFKBIE, NINJ1, NLRC5, NOD2, NRROS, OAS2, OGFR, OSCAR, PACSIN2, PARP10, PHRF1, PIK3CD, PIK3R5, PILRA, PIM3,
PLEKHO2, PPM1M, PPP1R18, PPP6R1, PRKCD, PRMT2IP, PTK2B, PTPN1, PTPN6, RAB35, RAC2, RAPGEF1, RASSF5, RELB, RHOG, RIN3, RNF19B, RPS6KA1, RUNX3, SBNO2, SELPLG, SEMA4A, SEPTIN9, SH3BP1, SHKBP1,
SIGLEC9, SLC15A3, SMAP2, SPI1, SQOR, SRC, STAT5A, STAT6, STK40, STX11, STXBP2, SUN2, SZRD1, TAP1, TCIRG1, TFEB, TGFB1, THEMIS2, TICAM1, TLN1, TLR8, TMC6, TMEM127, TNFAIP2, TNFRSF14,
TNFRSF1B, TNIP1, TRAF1, TRAF3, TRAPPC10, TRAPPC14, TRIM25, TYK2, TYMP, UBALD2, UNC13D, UNC93B1, UPF1, VASP, VAV1, WAS, WDR1, WDR81, WIPF1, XAB2, XPO6, XXBAC-BPG246D15.9, ZC3H12A, ZDHHC5, ZNF710

Set: X-linked hypohidrotic ectodermal dysplasia
